Organism: Homo sapiens
Source: DISEASES (Jensen lab), knowledge channel; confidence from 1 to 5

Genes annotated directly (3):
- DEPDC5 (DEP domain containing 5, GATOR1 subcomplex subunit): confidence 5, MedlinePlus
- CHRNA4 (cholinergic receptor nicotinic alpha 4 subunit): confidence 5, MedlinePlus
- KCNA1 (potassium voltage-gated channel subfamily A member 1): confidence 5, MedlinePlus

Genes annotated directly: confidence 4, UniProtKB-KW (38):
- TIMM8A (translocase of inner mitochondrial membrane 8A)
- HPCA (hippocalcin)
- GNAL (G protein subunit alpha L)
- SLC18A2 (solute carrier family 18 member A2)
- KCNA4 (potassium voltage-gated channel subfamily A member 4)
- VPS16 (VPS16 core subunit of CORVET and HOPS complexes)
- AOPEP (aminopeptidase O (putative))
- VPS11 (VPS11 core subunit of CORVET and HOPS complexes)
- GSX2 (GS homeobox 2)
- TMEM151A (transmembrane protein 151A)
- ATP5MC3 (ATP synthase membrane subunit c locus 3)
- SLC39A14 (solute carrier family 39 member 14)
- ANO3 (anoctamin 3)
- NR4A2 (nuclear receptor subfamily 4 group A member 2)
- TUBB4A (tubulin beta 4A class IVa)
- NUP54 (nucleoporin 54)
- WARS2 (tryptophanyl tRNA synthetase 2, mitochondrial)
- SGCE (sarcoglycan epsilon)
- SLC6A3 (solute carrier family 6 member 3)
- TOR1A (torsin family 1 member A)
- MT-ND6 (mitochondrially encoded NADH dehydrogenase 6)
- BCAP31 (B cell receptor associated protein 31)
- ACTB (actin beta)
- KCNN2 (potassium calcium-activated channel subfamily N member 2)
- MT-ND4 (mitochondrially encoded NADH dehydrogenase 4)
- CIZ1 (CDKN1A interacting zinc finger protein 1)
- TSPOAP1 (TSPO associated protein 1)
- SHQ1 (SHQ1, H/ACA ribonucleoprotein assembly factor)
- EIF2AK2 (eukaryotic translation initiation factor 2 alpha kinase 2)
- KMT2B (lysine methyltransferase 2B)
- MECR (mitochondrial trans-2-enoyl-CoA reductase)
- DRD5 (dopamine receptor D5)
- SLC30A10 (solute carrier family 30 member 10)
- KCTD17 (potassium channel tetramerization domain containing 17)
- ACBD6 (acyl-CoA binding domain containing 6)
- COL6A3 (collagen type VI alpha 3 chain)
- PLA2G6 (phospholipase A2 group VI)
- FITM2 (fat storage inducing transmembrane protein 2)

Genes annotated directly: confidence 5, MedlinePlus | confidence 4, UniProtKB-KW (10):
- SPR (sepiapterin reductase)
- ATP1A3 (ATPase Na+/K+ transporting subunit alpha 3)
- PRKRA (protein activator of interferon induced protein kinase EIF2AK2)
- SLC2A1 (solute carrier family 2 member 1)
- GCH1 (GTP cyclohydrolase 1)
- PRRT2 (proline rich transmembrane protein 2)
- PNKD (PNKD metallo-beta-lactamase domain containing)
- TH (tyrosine hydroxylase)
- TAF1 (TATA-box binding protein associated factor 1)
- THAP1 (THAP domain containing 1)

Term: ICD10:G24
